Organism: Gallus gallus
Source: Gene Ontology annotations
Aspect: biological process
Evidence codes: IEA electronic annotation

Genes annotated directly (1):
- ARX (aristaless related homeobox): involved in, IEA

GO term: intestinal type G enteroendocrine cell differentiation
The process in which relatively unspecialized cells acquire specialized structural and/or functional features of an intestinal type G enteroendocrine cell. Intestinal type G enteroendocrine cells are found in the stomach and duodenum and are responsible for the secretion of gastrin and enkephalin.
Identifier: GO:7770021
Parent terms: is a enteroendocrine cell differentiation; is a neuroendocrine cell differentiation
